Set: fatty acid transport
Species: Homo sapiens
Database: Harmonizome dataset GO Biological Process Annotations 2015
Description: The directed movement of fatty acids into, out of or within a cell, or between cells, by means of some agent such as a transporter or pore. Fatty acids are aliphatic monocarboxylic acids liberated from naturally occurring fats and oils by hydrolysis. (Gene Ontology, GO_0015908)
Link: http://amigo.geneontology.org/amigo/term/GO:0015908
Set type: biological process

Genes (51):
ABCC2 ABCD1 ACACA ACACB ACE ACSL1 ACSL3 ACSL4 ACSL6 ANXA1 APOE BDKRB2 CD36 CPT1A CPT1B CPT2 CROT DRD2 DRD3 DRD4 FABP1 FABP3 GOT2 KISS1R LCN1
LCN12 MFSD2A NMB NMUR2 PLA2G1B PLA2G4A PLA2G4F PLA2G5 PLIN2 PNPLA8 PPARA PPARD PPARG PRKAA2 PRKAB2 PRKAG2 SLC22A9 SLC25A17 SLC25A20 SLC27A1 SLC27A2 SLC27A4 SLC27A5 SLC27A6 SLCO2A1
SPX
